microRNA set: Cytosolic sensors of pathogen-associated DNA
Species: Homo sapiens
Database: miEAA, miRPathDB Reactome mature

microRNAs (11):
- hsa-miR-99a-3p
- hsa-miR-200c-5p
- hsa-miR-200b-3p
- hsa-miR-365a-3p
- hsa-miR-331-3p
- hsa-miR-200c-3p
- hsa-miR-550a-3p
- hsa-miR-653-5p
- hsa-miR-429
- hsa-miR-149-5p
- hsa-miR-100-5p
